CCK81
Homo sapiens, Harmonizome dataset CCLE Cell Line Gene CNV Profiles

cell line derived from large_intestine (Cancer Cell Line Encyclopedia)

Set type: cell line
Association: gene-cell line associations by copy number variation of gene across cell lines
Measurement: copy number variation by microarray

High copy number (252):
TENM1, MIR548Q, SPTBN1, GJA1, FAR2P1, HSF2, SNAP91, TMPRSS11F, SERINC1, CETN1, PLEKHG1, SMPDL3A, FABP7, CLVS2, KIAA1217, ABRAXAS2, KLK15, WDR35, CFHR3, TNXB, CLIC5, TRDN, KIAA0408, MTCL3, PKIB,
THEMIS, LEPR, L3MBTL3, LINC01013, SMLR1, AKAP7, ARG1, CCN2, OR2A4, MED23, CTAGE9, EPB41L2, ENPP3, TAAR3P, TAAR2, TAAR1, RNF217-AS1, HDDC2, TMEM244, CENPW, RSPO3, RNF146, ECHDC1, C6orf58, NMBR,
HEY2, LOC643623, TPD52L1, HMGN5, SH3BGRL, TAAR5, STX7, TAAR8, TAAR6, TAAR9, SAMD3, TMEM200A, ENPP1, TRMT11, VTA1, ARHGAP18, ADGRG6, RNF217, FHIP2B, SEC61A2, DHTKD1, HINT3, DCDC2, SLC6A16, PTPRK,
PBOV1, LAMA2, HEBP2, MIR3145, ARFGEF3, NHSL1, NHSL1-AS1, CCDC28A, LOC100507462, ABRACL, REPS1, CITED2, LOC645434, HECA, LOC100132735, TXLNB, VNN1, VNN3P, VNN2, BRWD3, NPM2, FGF17, ANKS1B, DMTN, RAF1,
ECT2L, RPS12, SNORA33, SNORD100, SLC18B1, SNORD101, PTPRG, SLX1B, SLX1A, SLX1B-SULT1A4, SLX1A-SULT1A3, SULT1A4, SULT1A3, LOC613038, BOLA2B, LOC606724, BOLA2, LOC388242, SMG1P2, SLC35D3, NHEG1, IL20RA, MIR3668, MIR4465, PERP,
SFMBT1, CFHR4, TBPL1, TCF21, LINC01312, CADPS, WASHC5, OLIG3, IL22RA2, IFNGR1, POTEG, TNFAIP3, LOC100130476, EPM2A, FBXO30, LOC100507557, SHPRH, RAB32, ACYP2, LINC00326, SLC2A12, TRMT9B, LINC01010, MOXD1, MAP7,
BCLAF1, MTFR2, PDE7B, SGK1, HMGA1P7, THBS2, IYD, MIR3662, ALDH8A1, MAP3K5, LINC00242, DYNLT2, C6orf120, PHF10, LINC00574, ERMARD, WDR27, CES1, ADAT2, PEX7, GRM1, GALNT15, MTHFD1L, TBP, PDCD2,
PSMB1, LOC153910, HIVEP2, LOC154449, MIR4644, DLL1, KATNBL1P6, ADGB, LOC285740, PEX3, FUCA2, FAM120B, STX11, STXBP5, SF3B5, HYMAI, PLAGL1, LTV1, ZC2HC1B, PI4KA, LINC01277, SAMD5, AHI1, EYA4, MYB,
STXBP5-AS1, SPATA31C1, DPP10, PHACTR2, NKAIN2, AHI1-DT, FNDC10, MIB2, SSU72, ULBP3, RAET1E-AS1, RAET1L, RAET1G, ULBP2, ULBP1, RAET1K, RAET1E, PATJ, SLC35E2B, MMP23B, UTRN, KATNA1, PPIL4, ZC3H12D, SUMO4,
LRP11, NUP43, LOC100128176, UST, PCMT1, TRIM6-TRIM34, TRIM6, TAB2, MMP23A, GINM1, UQCRB, MIR4435-2HG, LATS1, GAB1, GTF2H3, SASH1, PARD3B, LOC285074, NRCAM, STYK1, SNX6, ZNF468, POTEH, NTM, OR11H1,
CYTOR, THOC3

Low copy number (406):
ANO1, CCDC150, DNAJC5B, MTG1, HACL1, MYH3, RBPMS2, MIR1272, RBSN, SNAPIN, ADPRM, SCO1, SIGLEC14, MAGEC2, FMR1, PIRT, NIFK-AS1, MAGOH2P, MIR509-1, MIR509-3, TMEM238L, FMR1NB, MIR506, MIR510, FMR1-AS1,
OSTF1, SLITRK4, MIR508, MIR507, MIR509-2, MIR514B, GLP2R, UBE2NL, NAALADL2-AS3, TRPS1, BTD, OAZ2, SDHAP1, MICAL2, SLITRK2, SPANXN4, SPANXD, TMEM220, MAGEC3, MIR548I4, DHRS7C, MIR514A2, MIR514A3, MYH1, MYH2,
TET2, SCFD2, TRIP4, USP43, MYH4, MIR891A, MAGEC1, MYH8, MIR888, MYH13, MIR890, MIR891B, SPANXN2, MIR892B, RCVRN, MIR892A, KIR3DL1, GABRA6, SPANXN3, GABRB2, ZC3H15, TERB2, SPANXA2-OT1, MIR514A1, SPANXN1,
GOLM2, SORD, USH2A, ZFAND3, SLC1A1, EIF3J-DT, EIF3J, CTDSPL2, DUOXA1, DUOX1, DUOXA2, DUOX2, NAALADL2, TRIM69, GABRA1, GABRG2, FRMD5, ZNF609, CASC2, SYBU, CIMAP3, DNAH9, ZNF18, SEL1L2, ESF1,
NDUFAF5, LINC02880, CDK15, ISM1-AS1, FUT2BP, TASP1, TPTE2P1, CHGB, LOC643406, INKA2-AS1, RAP1A, PATL2, PCNA, TMEM230, PCNA-AS1, PROKR2, TRMT6, SPG11, PPP1R14C, ZNF697, HSD3B1, HAO2, UBL4B, ALX3, ISM1,
CD53, LRIF1, DRAM2, CEPT1, LINC01160, ATP5PB, OVGP1, C1orf162, WDR77, DDX20, EPS8L3, GSTM3, GSTM5, BTBD3, SLC6A17, GPCPD1, RBM15, PRIMPOL, BMP2, CRLS1, NOTCH2, LRRN4, ADAM30, LINC01433, SLC23A2,
PRNP, PRND, PRNT, ADRA1D, MCM8, NBPF7P, REG4, PHGDH, LINC00622, HSD3B2, PRPF38B, STRIP1, AHCYL1, WARS2, CHI3L2, DENND2D, SHLD1, HAO1, TMX4, MUC4, GPSM2, CSF1, INKA2, SNAP25, LAMP5,
ANKEF1, TBX15, MIR103A2, MIR103B2, B2M, PANK2, LINC00658, PGBP, KCNA3, LAMTOR5, PROK1, CYMP, KCNA2, KCNA10, RMND5A, RNF103-CHMP3, SNORD119, SNRPB, TGM6, ZNF343, SNORD57, SNORD86, MIR1292, SNORA51, SNORD56,
NOP56, SNORD110, C20orf141, CPXM1, TMEM239, PCED1A, DDRGK1, SLC4A11, FASTKD5, UBOX5-AS1, UBOX5, AVP, OXT, GNAT2, MIR197, GNRH2, MRPS26, SPATA42, GFRA4, GPR61, CYB561D1, SYPL2, ATXN7L2, GNAI3, SCARNA2,
PSMA5, TMEM167B, CELSR2, PSRC1, TAF13, SARS1, MYBPHL, PDYN, AMPD2, FNDC7, FAM110A, SNRPB2, OTOR, RAD21L1, FKBP1A, SIRPD, MKKS, TSHB, TSPAN2, LOC440600, TAFA3, MOV10, PPM1J, RHOC, CAPZA1,
AKR7A2P1, SLC16A1, LOC643441, CENPB, SPEF1, SLC16A4, FKBP1A-SDCBP2, SDCBP2, SDCBP2-AS1, NSFL1C, SIRPB2, CDS2, LOC339593, MAB21L3, LZTS3, ITPA, VPS16, ADAM33, AMIGO1, SORT1, CFAP276, ELAPOR1, JAG1, FUT2, CSDE1,
NRAS, SIKE1, TMEM74B, PSMF1, SNPH, KCND3, FERMT1, RNF24, CDC25B, AP5S1, ATP1A1-AS1, ATP1A1, KCNC4, SMOX, FLRT3, MIR4256, ADISSP, BCL2L15, PHTF1, PTPN22, AP4B1-AS1, CTTNBP2NL, SRXN1, TCF15, GAS7,
NHLH2, SLC22A15, LOC100289473, TGM3, ATRN, IDH3B, DNAAF9, EBF4, SIRPA, MIR320B1, SIGLEC1, STK35, SLC52A3, ADORA3, SYCP1, BCAS2, DENND2C, AMPD1, TRIM33, C20orf202, CD58, CD2, SNAP25-AS1, WNT2B, ST7L,
HSPA12B, RSBN1, AP4B1, DCLRE1B, HIPK1, CSNK2A1, SIRPG, TTF2, TRIM45, MIR942, VANGL1, PTPRA, SPAG17, STXBP3, MAN1A2, MAP2K4, SPTLC3, FCGBP, PAK5, DLG2, NGF, RASSF2, SHISA6, VTCN1, MAGI3,
GDAP2, WDR3, CASQ2, TMC2, SLX4IP, SCRT2, NRSN2, ANGPT4, GSTM4, OLFML3, CHIA, HMGCS2, PTGFRN, RBCK1, TRIB3, DEFB125, TBC1D20, TENT5C, C20orf96, ZCCHC3, DEFB132, DEFB128, DEFB129, SOX12, SNRK-AS1,
SNRK, ATXN1, ANKRD30BP2, KIF16B, KCNQ5, SYT6, EEF1DP3, CLCC1, PLCB4, DEFB126, LRIG2, RSPO4, CD101, HSD3BP4, ARHGAP11B, PPP2R2B, NELL1, CELA3A, TEC, ASAH2, DEFB127, CHIAP2, WDR47, LOC401134, LOC100288637,
ANO10, BICD1, AXDND1, EVPLL, DAB1, MAVS
